Organism: Homo sapiens
Source: Probes & Drugs

Targets (4):
- CYP2C19 (cytochrome P450 family 2 subfamily C member 19): biochemical pActivity 5.3
- CYP1A2 (cytochrome P450 family 1 subfamily A member 2): biochemical pActivity 5.1
- CYP2C9 (cytochrome P450 family 2 subfamily C member 9): biochemical pActivity 4.85
- CYP3A4 (cytochrome P450 family 3 subfamily A member 4): biochemical pActivity 5.7

Compound: PD232228
